# Laryngeal Neoplasms

Organism: Rattus norvegicus
Source: Rat Genome Database disease ontology annotations
Evidence codes: ISO sequence orthology

Cancers or tumors of the LARYNX or any of its parts: the GLOTTIS; EPIGLOTTIS; LARYNGEAL CARTILAGES; LARYNGEAL MUSCLES; and VOCAL CORDS.

Genes annotated directly (10):
- Ercc1 (ERCC excision repair 1, endonuclease non-catalytic subunit): susceptibility, ISO PMID:24582975
- Spp1 (secreted phosphoprotein 1): ISO PMID:16299231
- Mmp9 (matrix metallopeptidase 9): ISO PMID:17786346
- Adh7 (alcohol dehydrogenase 7 (class IV), mu or sigma polypeptide): ISO from CTD PMID:18500343
- Mir34c (microRNA 34c): sexual dimorphism, ISO PMID:25266939
- Mir10a (microRNA 10a): sexual dimorphism, ISO PMID:25266939
- Ptgs2 (prostaglandin-endoperoxide synthase 2): severity, ISO PMID:20429377
- Nat1 (N-acetyltransferase 1): susceptibility, ISO PMID:12037388
- Egfr (epidermal growth factor receptor): severity, ISO PMID:8883413
- Gstp1 (glutathione S-transferase pi 1): ISO PMID:18335753

Further genes annotated to more specific terms (43):
Ackr3, Ada, Cat, Cdc73, Cdkn1a, Chd4, Cttn, Cxcl12, Cxcr4, Erbb2, Erbb3, Erbb4, Ercc5, Ercc6, Foxl2, Gpx1, Gstm1, Gstm3, Gstm5, Kmt2c, Map2k4, Map2k7, Mir136, Mir21, Mir31,
Mlh1, Mmp2, Msh2, Nat2, Nod2, Plcg1, Ptger2, Rela, Serpina3n, Socs1, Tap1, Traf6, Tsc2, Ubr5, Vegfa, Wrap53, Xdh, Xrcc1

Identifier: DOID:9003613
Synonyms: Laryngeal Neoplasm; laryngeal tumor; larynx neoplasm; neoplasm of larynx
Parent terms: is a laryngeal disease; is a Respiratory Tract Neoplasms; is a Otorhinolaryngologic Neoplasms
Child terms with annotated genes: larynx cancer (43); Laryngeal Papillomatosis (3)
